Asplenia Syndrome
Homo sapiens, DisGeNET, all sources

UMLS: C0175707
Class: Disease or Syndrome

Score 0.3 or more (5):
- GDF1 (growth differentiation factor 1)
- ACVR2B (activin A receptor type 2B)
- CRIPTO (cripto, EGF-CFC family member)
- LEFTY2 (left-right determination factor 2)
- MMP21 (matrix metallopeptidase 21)

Score 0.1 to 0.3 (4):
- CFC1 (cryptic, EGF-CFC family member 1)
- CFC1B (cryptic, EGF-CFC family member 1B)
- CERS1 (ceramide synthase 1)
- DYNLT2B (dynein light chain Tctex-type 2B)

Score below 0.1, mostly text-mined (4):
DNAH5, ZIC2, FOXH1, NEK8
